Organism: Mus musculus
Source: MSigDB 2026.2.Mm, Mammalian Phenotype Ontology

Members (53):
Agrn, Agtpbp1, Arhgap10, Atp1a3, Atp7a, Ccr10, Cd86, Cfap276, Chkb, Clcn1, Cln6, Cln8, Cntnap1, Ctsf, Cx3cr1, Dbnl, Dnm3os, Dst, Eef1a2, Gabpb1, Galc, Gria2, Hprt1, Ighmbp2, Lama2,
Lamc1, Lrrc8a, Ltn1, Lyst, Mapt, Met, Morc2a, Ncor2, Ndrg1, Nek7, Notch3, Parl, Plaa, Plp1, Psap, Ptpn9, Qki, Scn8a, Slc12a6, Smn1, Spart, Sptbn4, Stim1, Syne1, Ttpa,
Ubap1, Usp14, Vegfa

Gene list: MP_PARESIS
mild or partial loss of power of voluntary movement in a muscle through injury or disease of it or its nerve supply
Exact source: MP:0000754
